# CD4-positive, alpha-beta T cell differentiation

Organism: Homo sapiens
Source: Gene Ontology annotations
Aspect: biological process
Evidence codes: IEA electronic annotation; ISS sequence or structural similarity

The process in which a relatively unspecialized T cell acquires specialized features of a mature CD4-positive, alpha-beta T cell.

Genes annotated directly (1):
- RSAD2 (radical S-adenosyl methionine domain containing 2): involved in, ISS; IEA

Further genes annotated to more specific terms (61):
- ASCL2 (achaete-scute family bHLH transcription factor 2)
- ATP7A (ATPase copper transporting alpha)
- BATF (basic leucine zipper ATF-like transcription factor)
- CRACR2A (calcium release activated channel regulator 2A)
- CTSL (cathepsin L)
- ENTPD7 (ectonucleoside triphosphate diphosphohydrolase 7)
- FOXP1 (forkhead box P1)
- FOXP3 (forkhead box P3)
- GATA3 (GATA binding protein 3)
- GPR183 (G protein-coupled receptor 183)
- HMGB1 (high mobility group box 1)
- ICOS (inducible T cell costimulator)
- ICOSLG (inducible T cell costimulator ligand)
- IL10 (interleukin 10)
- IL12B (interleukin 12B)
- IL18 (interleukin 18)
- IL18R1 (interleukin 18 receptor 1)
- IL18RAP (interleukin 18 receptor accessory protein)
- IL21 (interleukin 21)
- IL6 (interleukin 6)
- IL6R (interleukin 6 receptor)
- IL6ST (interleukin 6 cytokine family signal transducer)
- IRF4 (interferon regulatory factor 4)
- JAK1 (Janus kinase 1)
- KMT2A (lysine methyltransferase 2A)
- LEF1 (lymphoid enhancer binding factor 1)
- LY9 (lymphocyte antigen 9)
- MEN1 (menin 1)
- MTOR (mechanistic target of rapamycin kinase)
- MYB (MYB proto-oncogene, transcription factor)
- NFKBIZ (NFKB inhibitor zeta)
- PDP2 (pyruvate dehydrogenase phosphatase catalytic subunit 2)
- PIK3R1 (phosphoinositide-3-kinase regulatory subunit 1)
- PSMA1 (proteasome 20S subunit alpha 1)
- PSMA2 (proteasome 20S subunit alpha 2)
- PSMA3 (proteasome 20S subunit alpha 3)
- PSMA4 (proteasome 20S subunit alpha 4)
- PSMA5 (proteasome 20S subunit alpha 5)
- PSMA6 (proteasome 20S subunit alpha 6)
- PSMA7 (proteasome 20S subunit alpha 7)
- PSMB1 (proteasome 20S subunit beta 1)
- PSMB10 (proteasome 20S subunit beta 10)
- PSMB2 (proteasome 20S subunit beta 2)
- PSMB3 (proteasome 20S subunit beta 3)
- PSMB4 (proteasome 20S subunit beta 4)
- PSMB8 (proteasome 20S subunit beta 8)
- PSMB9 (proteasome 20S subunit beta 9)
- PTGER4 (prostaglandin E receptor 4)
- RORA (RAR related orphan receptor A)
- RORC (RAR related orphan receptor C)
- SEMA4A (semaphorin 4A)
- SLAMF6 (SLAM family member 6)
- SOCS3 (suppressor of cytokine signaling 3)
- SPN (sialophorin)
- STAT3 (signal transducer and activator of transcription 3)
- STAT4 (signal transducer and activator of transcription 4)
- TBK1 (TANK binding kinase 1)
- TBX21 (T-box transcription factor 21)
- TMEM98 (transmembrane protein 98)
- TOX (thymocyte selection associated high mobility group box)
- ZFPM1 (zinc finger protein, FOG family member 1)

Identifier: GO:0043367
Synonyms: CD4-positive, alpha beta T cell differentiation; CD4-positive, alpha-beta T lymphocyte differentiation; CD4-positive, alpha-beta T-cell differentiation; CD4-positive, alpha-beta T-lymphocyte differentiation
Parent terms: is a CD4-positive, alpha-beta T cell activation; is a alpha-beta T cell differentiation
Child terms with annotated genes: CD4-positive, CD25-positive, alpha-beta regulatory T cell differentiation (2); T-helper cell differentiation (58); CD4-positive, alpha-beta T cell lineage commitment (17)
